GO term: positive regulation of granulosa cell apoptotic process
Species: Mus musculus
Database: Gene Ontology annotations
Description: Any process that activates or increases the frequency, rate or extent of granulosa cell apoptotic process.
Identifier: GO:1904710
Synonyms: positive regulation of granulosa cell of ovary apoptotic process; up regulation of granulosa cell apoptotic process; up regulation of granulosa cell of ovary apoptotic process; up-regulation of granulosa cell apoptotic process; up-regulation of granulosa cell of ovary apoptotic process; upregulation of granulosa cell apoptotic process
Parent terms: is a positive regulation of epithelial cell apoptotic process; is a regulation of granulosa cell apoptotic process
Regulates: positively regulates granulosa cell apoptotic process
Aspect: biological process
Evidence codes: ISO sequence orthology

Genes annotated directly (1):
- Bad (BCL2-associated agonist of cell death): involved in, ISO
